Organism: Homo sapiens
Source: ChIP-Atlas target genes
Method: ChIP-seq peaks within 5 kb of the transcription start site, averaged over public experiments; at most 1,000 genes are listed

Genes ranked by mean peak score (1000):
FRG2C, MTRNR2L1, RBM15, DUX4, NPAS4, TMEM43, CHCHD4, PIM1, LGALS3BP, TARBP2, MAP3K12, XKR7, FRG2, INSM2, IQSEC3, IFRD1, LRRK2, MAD2L1BP, GTPBP2, COL23A1, POLR2J3, MED23, POLD1, GJB4, NKX1-1,
SPAG5, TMEM126B, DLG2, CELSR3, MTRNR2L2, MSH3, DHFR, PGK1, HTR5A, MALSU1, SSBP1, SF3A3, KBTBD3, AASDHPPT, RBPMS, CCR7, HNRNPD, FAM24A, PEX3, ADAT2, RTN4, LIN28A, CTDSP2, AURKAIP1, PPP6R1,
SART1, SLC24A1, INTS14, GABPB2, RBBP5, NME1-NME2, NME1, MTF2, MRPS31, PPIP5K2, GIN1, CNOT3, NUF2, CPLX2, RAB37, DRG2, CCDC200, UTP3, ALG10B, VWA7, DMAP1, KLF15, DSTYK, CPN2, NOP9,
DHRS1, RPL37, FRA10AC1, ARID3B, ITGB3BP, EFCAB7, TATDN3, NSL1, TMEM242, CABP1, ZMPSTE24, RPL27, RFC4, GTF2H2, L1CAM, PROSER3, HSPB6, GTF2H2C_2, STAT3, DHX8, WDR11, GLRA1, MAPK8IP2, CCNC, PSMD3,
MRPS30, SNAP47, JMJD4, BAZ2A, GTF2H2C, RBM28, ALG10, EIF2D, SLC26A11, SGSH, SMIM17, SAMD4B, TEFM, MTRNR2L8, KCNH7, ZNF461, LSG1, INTS12, GSTCD, PARP8, USPL1, STX18, HMGB1, WDR36, DCP1A,
GTF2H4, CDK5RAP1, USP30, MBOAT4, NDUFS7, H4C15, H4C14, PLEKHM3, PLEKHA3, ATP2B4, JMJD1C, TMEM41A, NEBL, TMEM101, BARHL1, PRRG2, NOSIP, LRRC37A3, NSA2, GFM2, RPS19, TOP3B, SLC33A1, CCDC88A, ASB6,
MRPS23, RANBP3, CCL20, TBL1X, HLA-DQA1, SELENOH, ZBTB45, PIPOX, GTPBP6, BRF2, IPO4, TMEM222, NOP16, HIGD2A, TMEM214, C17orf75, MRPL21, IGHMBP2, CCNL1, DDX50, CCNT2, RETSAT, MRPL44, CALM1, LMNA,
KLHL11, GSTA4, ZNF233, SMG8, SMARCD2, REXO4, ADAMTS13, ZNF226, GBA1, VTA1, NMBR, INTS5, POLR3B, RTBDN, FNIP2, SELPLG, COMMD2, POLR2J2, DLGAP3, H4C3, H1-6, THAP10, LRRC49, ITPKC, COQ8B,
TRIP4, MTIF2, UBE3B, PAFAH2, ZNF576, IRGQ, STX16, SLC39A3, POLR2C, DDX1, PAXBP1, KLHL20, KDM3A, HAUS5, KLHDC10, SLX9, POLR3E, MRPL3, ABCB10, ZNF165, GTF3C3, AP3S2, ABR, CHGB, ADRA1A,
PCBP2, SF3B6, NECAP2, FAM228B, SEC22B, AGK, SMG7, NOTCH2, TSFM, YIPF2, TIMM29, NR1H2, YJU2, ZNF45, OPRL1, LKAAEAR1, RAD54L2, TUT1, SLC7A6OS, PRMT7, EIF1AD, BANF1, GNB2, ZNF227, SUPT7L,
SLC4A1AP, CORO2A, WDR70, ANK1, IFT56, RPS7, SMIM8, RBM17, ARHGEF11, TTC4, GNAL, EIF3F, PFKFB3, RHOT2, SEC13, PAF1, R3HCC1, SIAH1, PDCD6, EPHA10, TBC1D13, ASIC1, NKAP, MAN2C1, CDIP1,
COXFA4L2, COPS4, DPP9, BNIP1, TBC1D15, SCAND1, ZNF3, HINT3, ZBTB40, TVP23B, SOAT1, DCAF10, VKORC1L1, PSMF1, FAM227B, DTWD1, ARHGEF1, PWWP3A, BMS1, VPS25, SDHAF3, TMEM170A, KAT7, ATP5MC2, GOLGA3,
TRIM38, WDR83OS, WDR83, MAN2B1, HNRNPH1, DHX16, TEX46, SLC44A1, NDUFAF1, KDM1A, RAD52, VPS13B, CDON, SELENOT, H4C4, TACO1, WWOX, NCKAP5L, DNAJB12, PRKAB2, INO80C, CHD1L, NDUFB7, COX16, TCTN3,
ZER1, HEMK2, MCF2L, SCAND3, RPL38, ARID1A, SPEF2, DLC1, ZSWIM6, ZKSCAN8, UMAD1, DISC1, TOMM22, WDR74, STUM, TMEM79, SMG5, KDM5C, GALK2, COPS2, INKA2, DDX20, LRRC59, CFAP298-TCP10L, CFAP298,
ZNF530, LRP4, SOD2, SLC13A4, GTPBP3, ANO8, TNPO3, ZSCAN25, CCDC97, SRP9, RNFT1, PARL, NEDD1, GPATCH1, MRPL1, PPIL3, NIF3L1, YBX3, ZNF221, EVI5, NRTN, RABGAP1L, PRICKLE4, KANSL3, FRS3,
FER1L5, INTS10, POFUT3, NCBP3, HMGN4, SGF29, LIG4, KCTD5, ABHD13, COIL, DPP8, CNIH3, DPY19L4, OGFOD2, CDIPT, TEF, ADAR, INTS2, CWC25, TMEM205, RAB3D, CCDC159, POLR1H, TFPT, PRPF31,
NOTCH2NLC, MEF2C, CPPED1, PIH1D2, NKAPD1, GLIPR1L2, GCHFR, HIF3A, ZNF408, ARHGAP1, RTTN, PDSS2, ANKRD40, RARA, GCFC2, RGPD8, RGPD5, PRPF18, NUP107, TSEN15, CRBN, SLC35B1, SLC19A3, ECH1, ANKRD36,
MAP3K14, MTMR9, COG2, FZD1, DNAJC25-GNG10, DNAJC25, ZNF579, COG7, RPL29, COA6, UQCC6, MTOR, ILF2, EPRS1, ANKRD36C, ZFP37, NDST4, TNFRSF1B, MAP2K1, EIF3C, LACTBL1, KCNH1, HERC5, FOXJ3, PROSER1,
NHLRC3, DDX18, CDC16, ZNF296, STK40, STAT6, NUP133, MBTPS2, GEMIN7, XTBD1, STOML1, PML, TBCB, POLR2I, OVOL3, ITFG2, EVPL, C10orf88, ISG20, PSMD8, PDLIM2, CACTIN, ZNF350, ZCCHC4, RPL5,
THEM4, STMN3, RTEL1, RBM45, PDE11A, MYCBP2, PRR14, MRPS14, WBP1, TMEM259, SAR1B, INO80B, CNN2, MKRN2OS, MKRN2, IFT38, C16orf90, ARHGEF2, TOR1AIP2, TOR1AIP1, CAPNS1, NMNAT1, LZIC, SLC39A13, LPIN1,
SYNGAP1, STING1, NOTCH2NLA, CUTA, SLC30A5, PCDHAC1, OTUD7B, CENPH, KRR1, HIF1AN, DRC8, CCAR2, C8orf58, MDM4, ATP5MC3, ZNF790, WDR24, RWDD1, RINT1, NR1H3, NANOS3, HEATR1, ACP2, TBC1D19, SMG6,
SEMA4A, NVL, NOXA1, MITD1, ZNF829, ZNF568, PSMC2, MRPL16, EIF4E, DNAJC2, TRIM7, LAMTOR5, CORO2B, ZNF223, SYTL2, CATSPERG, TRDMT1, MTR, MED4, FEM1B, YTHDF2, SNRPB, SNRNP35, ARL6IP1, MLEC,
FASTKD1, TSC22D4, SNRPE, NYAP1, MRPL58, MRPL38, DDX46, BICD1, THOC5, MNAT1, TSLIG3B, C18orf21, USP15, OR1F1, CREM, ZNRF1, YARS1, S100PBP, RFXANK, MYLK2, KLHL27, BORCS8, AAR2, TUBB, TAMM41,
SUGT1, SIRT4, MDC1, ZNF570, ZNF569, NBPF1, SH3GL1, CHAF1A, AQR, MRPS18C, HELQ, SUPT5H, SSBP2, RMND1, LRFN3, HNRNPA1L2, CRB1, DCPH1, TSNAX, RCAN1, POLG, EEF1AKMT2, TMEM182, PIK3R1, SLC67A2,
ZNF846, PCID2, LINGO1, CUL4A, ALKBH3, IFI6, DRAP1, C11orf68, ZNF655, PPP5D1P, FILIP1, CALM3, PLXDC1, EGFLAM, CPNE8, VWA8, NOL7, NCF4, DDX41, CHRNA9, DPH7, ACSL3, UNC5B, TBC1D1, GDAP1L1,
AMOTL1, ZSCAN12, ZNF335, NSG2, EXOSC5, BEND3, BCKDHA, SUCLA2, IFI44L, CSTPP1, CCDC107, KCNMA1, HEXIM2, AARS2, IST1, TIMM50, TARS3, SNAPC5, BANP, SLC22A4, RRP15, VMA12, POLDIP2, RBSN, PLEKHG2,
MRPS7, LMAN2, IRF6, IQCH, GGA3, EPC1, ANAPC5, AAGAB, NSFL1C, MAPRE2, FAF1, CFAP20, ZNF181, UCHL5, RO60, IRF9, HECTD1, ARL6IP4, SOST, NOTCH2NLB, ZNF391, SEMA6A, PPCDC, COMMD4, AQP2,
FBXO7, UBOX5, TMEM247, KRT80, FASTKD5, ZSCAN30, ZNF224, VRK2, TOB2, TBL3, RNF151, ITPRIP, EIF3G, ATG101, RASL10B, DCT, CCDC59, ZNF260, THUMPD1, KDSR, WASHC2A, SRXN1, LNPEP, ENTREP3, DHRS13,
TGFBR3, SPHK2, RPL18, SACK1E, FAM133B, PGBDF, ZNF564, MPHOSPH10, MCEE, CDC73, TSNAXIP1, RANBP10, HES3, CASC3, TRUB2, PKM, COQ4, RSBN1L, MEGF8, FGF1, C1orf115, TXNDC17, TPR, SERTAD1, ODR4,
METTL1, KIAA0753, EEF1AKMT3, CYP27B1, BAHCC1, SLC35E2B, NOC4L, DDX51, SEC16B, GOSR2, C2CD5, ZSCAN9, LAMP2, ING4, CDK5RAP3, EIF2B3, CZIB, PYURF, PIGY, METTL9, HERC3, GTF3C5, FREM2, COQ3, PSMC4,
NREP, EDC4, MEIOB, ABCC6, ZNF594, GSR, BAG6, APOM, LAMP1, H4C8, ZNF571, ZNF540, SNRNP70, ATF3, ZNF527, RNF112, ABCC10, TIGD1, PEMT, NUFIP2, NOC3L, EIF4E2, RNF34, LSM14A, EGLN1,
DNAJC11, RFFL, GOSR1, BORCS6, ZNF180, RNF115, POLR3C, MRPL39, IRF2BP2, WNK1, MED9, COQ8A, DNAJC6, BAIAP2, APBA1, AKR1B1, UQCRQ, LEMD3, GDF9, ABCB1, TIPRL, SMIM12, SCARB1, SCAF11, TRIAP1,
TMEM107, SVOP, POLR3F, KLHL12, FAN1, DZANK1, DUS1L, ZNF573, PPIL1, OGT, MRPS33, MCAT, C6orf89, ZNF383, PSENEN, SLC35E2A, PRELID3A, LUC7L, ISLR, IFNAR1, XPO5, TSPAN10, RSPH3, POLH, NPLOC4,
NFE2L2, KDELR1, GRIN2D, FAM53C, CDC25C, ZNF585A, SCGB1C1, OSBPL7, GFM1, CCDC33, SCD5, PES1, LIMK1, HEATR5A, HAGH, FAHD1, UNC80, SPAG9, PCNA, MAD1L1, HOXB9, DNAJC24, DCDC1, CRYM, ZC3H10,
RPL41, IARS2, BPNT1, TMEM18, STMP1, SRFBP1, SCGB1C2, METTL18, CEP120, FIRRM, ZC3HC1, PHLDA3, TARDBP, SYNPO2, SURF6, RPL22, NLE1, MOB4, ZNF566, PRR19, PAFAH1B3, MLST8, ISY1-RAB43, ISY1, FRG1,
WTAP, SPTY2D1, RPS4X, LPP, GLIPR1L1, CDK12, CAPS2, ZC3H6, USP22, USP17L5, USP17L30, USP17L29, USP17L28, USP17L27, USP17L26, USP17L25, USP17L24, UFC1, TMIGD3, PLD3, NSUN4, MTIF3, C19orf47, AP4E1, ADORA3,
TTC23, PYCR2, LRRC28, CXCL8, PRMT2IP, VPS4A, SLC26A8, PIGL, NCOR1, MRPL28, MAPK14, LSR, HPCA, ZNF385A, TSN, TSEN54, CASKIN2, RUVBL1, H3C15, H3C14, H2AC19, H2AC18, AP1G1, TMA16, TESK2,
NFKBIL1, NCOA7, ATP6V1G2, ZSCAN26, TIPIN, MAP1LC3B, FBXO31, FAM187A, EFTUD2, DNAAF19, ZNF212, TEKT2, SREK1IP1, SLCO4C1, SAXO1, RRAGA, OGDHL, NOL12, GTF3C6, GCLC, CWC27, CEBPA, AFF1, ADPRS, ZNF764,
SPTBN4, NPIPB9, LHFPL5, CLTC, CENPW, CDSN, BLVRB, ALG1, ZNF585B, CAMLG, TLX3, CORO1A, TRIM40, SYCP2L, PCYT1A, GCM2, ZNF609, SNX18, SNAP25, SIK1B, SIK1, NCBP2AS2, NCBP2, NABP1, HSPG2,
BRWD1, B3GALNT2, AP3B1, SNRPD3, RSRP1, IL1RAP, GUCD1, GORAB, ZNF529, ZNF284, VPS33A, TPBG, TP53BP2, TCF12, RNF19B, POR, IBA57, FUS, DNA2, CNOT4, SMG9, RESF1, PSD, KIAA0319, FBXL15

Factor: ZNF660 (zinc finger protein 660)
